activation of protein kinase activity (GO:0032147)
Caenorhabditis elegans, WormEnrichr library Coexpression Predicted GO Biological Process 2018

Set type: genes predicted for the term from their co-expression with genes already linked to it

Genes (200):
aat-3, acy-1, acy-3, aex-3, afd-1, ags-3, ajm-1, alg-1, apa-2, apb-1, apl-1, ark-1, asd-2, atg-2, atgp-1, B0198.3, bug-1, C17H11.6, C24A8.6, cam-1, camt-1, cbp-1, ccb-1, ccep-290, cdh-3,
ced-11, ceh-20, ceh-48, ceh-6, cfi-1, che-3, clip-1, cls-3, cnt-2, coh-1, cpna-5, crb-1, csnk-1, daf-1, daf-19, daf-3, daf-4, daf-5, dct-1, ddr-1, dep-1, dgk-1, dgn-1, dlg-1, dpy-22,
dpy-23, dpy-27, dsh-1, dyc-1, dys-1, ebax-1, efn-2, egl-10, egl-19, egl-27, egl-30, egl-44, egl-8, elks-1, exc-5, exc-7, F10E7.9, F43B10.1, F47G4.4, fmi-1, frm-2, frm-3, gap-2, gbb-1, gei-4,
gid-2, gpb-1, grdn-1, hbl-1, hda-4, hif-1, hlb-1, hlh-30, hmr-1, hst-3.2, ikb-1, jac-1, jmjd-3.1, jnk-1, jph-1, kal-1, kin-20, kin-29, klc-2, kpc-1, ksr-1, lad-2, ldb-1, let-19, let-526,
lgl-1, lin-10, lin-14, lin-17, lin-59, lit-1, lrch-1, lrk-1, mab-20, madd-2, magi-1, mapk-15, mig-10, mig-15, myrf-2, nab-1, nhr-3, nlg-1, nsy-1, ogt-1, olrn-1, pac-1, pha-4, pkn-1, plc-1,
plx-2, pmk-3, pqn-80, pros-1, pry-1, ptp-3, ptrn-1, rbc-1, rei-2, rgl-1, rgs-1, rhgf-2, rpm-1, rrc-1, sad-1, sax-3, sdn-1, sdpn-1, sem-4, set-16, shn-1, slo-1, sma-9, smp-1, snf-1,
snx-27, sor-1, spat-3, spc-1, stn-1, sup-12, sup-26, sup-37, svh-5, syd-1, syd-2, syg-1, syg-2, syx-2, ten-1, tln-1, toca-1, tol-1, tpa-1, ttx-1, tub-2, uig-1, unc-10, unc-103, unc-112,
unc-115, unc-129, unc-13, unc-14, unc-16, unc-2, unc-33, unc-36, unc-44, unc-5, unc-51, unc-53, unc-6, unc-70, unc-73, unc-83, vab-1, vab-3, vav-1, vhp-1, Y67D8C.9, zag-1, zfh-2, zfp-1, zoo-1
